POU2F2 (part 1 of 4)
Homo sapiens, Harmonizome dataset ENCODE Transcription Factor Targets

POU class 2 homeobox 2. The protein encoded by this gene is a homeobox-containing transcription factor of the POU domain family. The encoded protein binds the octamer sequence 5'-ATTTGCAT-3', a common transcription factor binding site in immunoglobulin gene promoters. Several transcript variants encoding different isoforms have been found for this gene. [provided by RefSeq, Oct 2011] (NCBI Entrez Gene Database, 5452)

Link: http://www.ncbi.nlm.nih.gov/gene/5452
Set type: transcription factor
Association: target gene-transcription factor associations by binding of transcription factor near transcription start site of gene
Measurement: transcription factor DNA-binding by ChIP-seq

Genes (10713):
AAA1, AAAS, AAGAB, AAK1, AAMDC, AAMP, AAR2, AARS1, AARS2, AARSD1, AASDH, AASDHPPT, AATF, ABCA11P, ABCA12, ABCA15P, ABCA17P, ABCA3, ABCA5, ABCA7, ABCB10, ABCB4, ABCB6, ABCB7, ABCB8,
ABCC10, ABCC4, ABCC5, ABCD2, ABCD3, ABCD4, ABCE1, ABCF2, ABCF3, ABHD10, ABHD11, ABHD12, ABHD13, ABHD14A, ABHD14A-ACY1, ABHD14B, ABHD15, ABHD17A, ABHD17B, ABHD18, ABHD2, ABHD3, ABHD5, ABHD8, ABI1,
ABI3, ABITRAM, ABL1, ABLIM2, ABR, ABRACL, ABRAXAS1, ABRAXAS2, ABT1, ABTB1, ABTB2, ACAA1, ACAA2, ACACA, ACAD10, ACAD11, ACAD8, ACAD9, ACADM, ACADSB, ACADVL, ACAP1, ACAP2, ACAP3, ACAT1,
ACAT2, ACBD3, ACBD5, ACBD6, ACCS, ACD, ACER2, ACER3, ACIN1, ACKR3, ACLY, ACO2, ACOT1, ACOT13, ACOT2, ACOT7, ACOT8, ACOT9, ACOX1, ACOX3, ACP1, ACP2, ACP4, ACP6, ACSF3,
ACSL1, ACSL3, ACSM5, ACSS1, ACTA2, ACTB, ACTG1, ACTL10, ACTL6A, ACTMAP, ACTN1, ACTN3, ACTN4, ACTR10, ACTR1A, ACTR1B, ACTR2, ACTR3, ACTR3B, ACTR3C, ACTR6, ACTR8, ACVR2A, ACY1, ACY3,
ACYP2, ADA, ADAM10, ADAM17, ADAM22, ADAM8, ADAM9, ADAR, ADARB2, ADARB2-AS1, ADAT1, ADAT2, ADAT3, ADCK1, ADCK5, ADCY10, ADD1, ADGRB2, ADGRD1, ADGRE2, ADGRE5, ADGRF3, ADGRG5, ADGRL1, ADH5,
ADH6, ADHFE1, ADI1, ADIPOR1, ADIPOR2, ADIRF, ADISSP, ADK, ADM5, ADNP, ADNP2, ADO, ADORA2A, ADPGK, ADPRH, ADPRM, ADPRS, ADRB1, ADRM1, ADSL, ADSS2, AEBP2, AEN, AFF1, AFF3,
AFF4, AFG1L, AFG2A, AFG2B, AFG3L1P, AFG3L2, AFMID, AFTPH, AGA, AGAP11, AGAP3, AGAP4, AGAP6, AGAP9, AGBL2, AGBL3, AGBL5, AGER, AGFG2, AGGF1, AGK, AGL, AGMAT, AGO1, AGO2,
AGO3, AGPAT1, AGPAT3, AGPAT5, AGPS, AGTRAP, AHCTF1, AHCY, AHCYL1, AHCYL2, AHDC1, AHI1, AHI1-DT, AHR, AHSA1, AHSA2P, AICDA, AIDA, AIFM1, AIFM2, AIG1, AIM2, AIMP1, AIMP2, AIP,
AJM1, AJUBA, AK1, AK2, AK3, AK4, AK7, AKAP1, AKAP10, AKAP11, AKAP13, AKAP17A, AKAP8, AKAP8L, AKAP9, AKIRIN1, AKIRIN2, AKR1A1, AKR1B1, AKR1B15, AKR7A2, AKT1S1, AKT2, AKTIP, ALAD,
ALAS1, ALCAM, ALDH16A1, ALDH1B1, ALDH3A1, ALDH3A2, ALDH4A1, ALDH6A1, ALDH9A1, ALDOA, ALDOC, ALG1, ALG10, ALG10B, ALG11, ALG13, ALG14, ALG2, ALG3, ALG5, ALG6, ALG8, ALG9, ALKBH1, ALKBH2,
ALKBH3, ALKBH4, ALKBH5, ALKBH6, ALKBH7, ALKBH8, ALMS1, ALOX12P2, ALOX15P1, ALOXE3, ALS2, ALYREF, AMACR, AMD1, AMDHD1, AMDHD2, AMER1, AMH, AMIGO3, AMMECR1L, AMN1, AMPD2, AMZ2, AMZ2P1, ANAPC1,
ANAPC10, ANAPC11, ANAPC13, ANAPC15, ANAPC16, ANAPC2, ANAPC4, ANAPC5, ANAPC7, ANG, ANGEL1, ANGEL2, ANGPTL6, ANK2, ANKAR, ANKFY1, ANKHD1, ANKHD1-EIF4EBP3, ANKIB1, ANKLE1, ANKLE2, ANKMY2, ANKRA2, ANKRD10, ANKRD11,
ANKRD12, ANKRD13A, ANKRD13B, ANKRD13C, ANKRD13C-DT, ANKRD13D, ANKRD16, ANKRD17, ANKRD18A, ANKRD18B, ANKRD18DP, ANKRD20A1, ANKRD20A11P, ANKRD20A2P, ANKRD20A3P, ANKRD20A4P, ANKRD20A5P, ANKRD20A8P, ANKRD20A9P, ANKRD24, ANKRD26, ANKRD27, ANKRD28, ANKRD31, ANKRD33B,
ANKRD34A, ANKRD36, ANKRD36B, ANKRD37, ANKRD39, ANKRD40, ANKRD44, ANKRD46, ANKRD49, ANKRD53, ANKRD54, ANKRD65, ANKS1A, ANKS3, ANKZF1, ANLN, ANO6, ANO8, ANP32A, ANP32B, ANP32E, ANTKMT, ANTXR2, ANXA11, ANXA2,
ANXA2R, ANXA4, ANXA5, ANXA6, ANXA7, AOAH, AOPEP, AP1AR, AP1B1, AP1G1, AP1G2, AP1M1, AP1S2, AP1S3, AP2A1, AP2A2, AP2B1, AP2M1, AP2S1, AP3B1, AP3M1, AP3M2, AP3S1, AP3S2, AP4B1,
AP4E1, AP4M1, AP4S1, AP5M1, AP5S1, AP5Z1, APAF1, APBA3, APBB1IP, APBB2, APBB3, APC, APEH, APEX1, APEX2, APH1A, APH1B, API5, APIP, APLF, APLP2, APMAP, APOBEC3B, APOBEC3C, APOBEC3D,
APOBEC3F, APOBEC3G, APOBEC3H, APOBEC4, APOBR, APOC2, APOC4, APOC4-APOC2, APOE, APOL2, APOL6, APOLD1, APOM, APOO, APOOL, APP, APPBP2, APPL1, APPL2, APRT, APTX, AQP3, AQP7, AQP7P1, AQP7P3,
AQR, ARAF, ARAP2, ARB2A, ARB2BP, ARCN1, AREL1, ARF1, ARF3, ARF4, ARF6, ARFGAP2, ARFGAP3, ARFGEF2, ARFIP1, ARFIP2, ARFRP1, ARGLU1, ARHGAP1, ARHGAP11A, ARHGAP11B, ARHGAP12, ARHGAP15, ARHGAP17, ARHGAP18,
ARHGAP19, ARHGAP19-SLIT1, ARHGAP21, ARHGAP22, ARHGAP25, ARHGAP26, ARHGAP30, ARHGAP31, ARHGAP39, ARHGAP4, ARHGAP9, ARHGDIA, ARHGDIB, ARHGEF1, ARHGEF11, ARHGEF12, ARHGEF17, ARHGEF18, ARHGEF2, ARHGEF35, ARHGEF39, ARHGEF5, ARID1A, ARID1B, ARID2,
ARID3A, ARID3B, ARID4A, ARID4B, ARID5A, ARID5B, ARIH1, ARIH2, ARIH2OS, ARK2N, ARL1, ARL11, ARL13B, ARL14EP, ARL15, ARL16, ARL17A, ARL2, ARL2-SNX15, ARL2BP, ARL3, ARL5A, ARL5B, ARL6IP1, ARL6IP4,
ARL6IP5, ARL6IP6, ARL8B, ARMC1, ARMC10, ARMC5, ARMC6, ARMC7, ARMC8, ARMC9, ARMCX2, ARMCX3, ARMCX4, ARMCX5, ARMCX5-GPRASP2, ARMH1, ARMH3, ARNT, ARPC1A, ARPC1B, ARPC2, ARPC3, ARPC4, ARPC4-TTLL3, ARPC5,
ARPC5L, ARPP19, ARRB1, ARRDC1, ARRDC1-AS1, ARRDC2, ARRDC3, ARSB, ARSG, ARSK, ART5, ARTN, ARV1, ASAH1, ASAH2B, ASB1, ASB16-AS1, ASB2, ASB3, ASB6, ASB7, ASB8, ASCC1, ASCC2, ASCC3,
ASCL1, ASCL2, ASF1A, ASF1B, ASH1L, ASH2L, ASL, ASMT, ASMTL-AS1, ASNS, ASNSD1, ASPH, ASPHD2, ASPM, ASPSCR1, ASTE1, ASTL, ASXL1, ASXL2, ATAD1, ATAD2, ATAD2B, ATAD3A, ATAD3B, ATAD5,
ATE1, ATF1, ATF2, ATF3, ATF4, ATF5, ATF6, ATF6B, ATF7, ATF7IP, ATF7IP2, ATG10, ATG101, ATG12, ATG13, ATG14, ATG16L1, ATG16L2, ATG2A, ATG2B, ATG3, ATG4A, ATG4B, ATG4C, ATG4D,
ATG5, ATG7, ATG9A, ATIC, ATL1, ATL2, ATL3, ATM, ATN1, ATOSB, ATOX1, ATP10D, ATP11B, ATP12A, ATP13A1, ATP1A1, ATP1A1-AS1, ATP1B1, ATP1B2, ATP1B3, ATP23, ATP2A1, ATP2A2, ATP2A3, ATP2B4,
ATP2C1, ATP5F1B, ATP5F1C, ATP5F1D, ATP5F1E, ATP5IF1, ATP5MC1, ATP5MC2, ATP5MC3, ATP5ME, ATP5MF, ATP5MF-PTCD1, ATP5MG, ATP5MJ, ATP5MK, ATP5PB, ATP5PD, ATP5PF, ATP5PO, ATP6AP1, ATP6V0A1, ATP6V0A2, ATP6V0B, ATP6V0C, ATP6V0CP3,
ATP6V0D1, ATP6V0E1, ATP6V0E2, ATP6V1A, ATP6V1B2, ATP6V1C1, ATP6V1C2, ATP6V1D, ATP6V1E1, ATP6V1F, ATP6V1G1, ATP6V1G2, ATP6V1H, ATP7A, ATP7B, ATP8A1, ATP9B, ATPAF1, ATPAF2, ATPSCKMT, ATR, ATRAID, ATRIP, ATRN, ATRX,
ATXN1, ATXN10, ATXN1L, ATXN2, ATXN2L, ATXN3, ATXN7L2, ATXN7L3, ATXN7L3B, AUH, AUNIP, AUP1, AURKA, AURKAIP1, AURKB, AVEN, AVL9, AVPR2, AXDND1, AXIN1, AXIN2, AZGP1, AZGP1P1, AZI2, AZIN1,
AZU1, B2M, B3GALNT1, B3GALNT2, B3GALT4, B3GALT6, B3GAT2, B3GAT3, B3GNT1, B3GNT2, B3GNT7, B4GALNT1, B4GALT1, B4GALT3, B4GALT4, B4GALT5, B4GALT6, B4GALT7, B9D1, B9D2, BABAM1, BABAM2, BACC1, BAD, BAG1,
BAG2, BAG3, BAG4, BAG5, BAGE, BAGE2, BAGE3, BAGE4, BAGE5, BAIAP2, BAIAP2L1, BAK1, BANF1, BANK1, BANP, BAP1, BARD1, BASP1, BASP1-AS1, BATF, BAX, BAZ1A, BAZ1B, BAZ2A, BAZ2B,
BBC3, BBIP1, BBLN, BBOF1, BBS1, BBS10, BBS2, BBS4, BBX, BCAP29, BCAR3, BCAS2, BCAS3, BCAS4, BCAT1, BCAT2, BCCIP, BCDIN3D, BCKDHA, BCKDHB, BCL10, BCL11A, BCL2, BCL2A1, BCL2L1,
BCL2L11, BCL2L12, BCL2L13, BCL2L2, BCL2L2-PABPN1, BCL3, BCL6B, BCL7C, BCLAF1, BCOR, BCR, BCRP3, BCS1L, BDNF-AS, BDP1, BECN1, BEND3, BEND6, BEST4, BET1, BET1L, BFAR, BHLHE22, BHLHE40, BICD1,
BICD2, BICRA, BIN2, BIN3, BIRC2, BIRC3, BIRC5, BIRC6, BIVM, BKGD, BLCAP, BLK, BLM, BLMH, BLNK, BLOC1S1, BLOC1S1-RDH5, BLOC1S2, BLOC1S3, BLOC1S4, BLOC1S5, BLOC1S5-TXNDC5, BLOC1S6, BLTP2, BLTP3A,
BLTP3B, BLVRB, BLZF1, BMAL2, BMF, BMI1, BMP2K, BMP6, BMP8A, BMPR1A, BMPR2, BMS1, BMS1P1, BMS1P4, BNIP1, BNIP2, BNIP3, BOD1, BOD1L1, BOLA1, BOLA2, BOLA2B, BOLA3, BOLA3-DT, BOP1,
BORA, BORCS5, BORCS6, BORCS7, BORCS7-ASMT, BORCS8, BORCS8-MEF2B, BPGM, BPHL, BPNT1, BPTF, BRAF, BRAP, BRAT1, BRCA1, BRCA2, BRCC3, BRD10, BRD3, BRD3OS, BRD8, BRD9, BRF2, BRI3BP, BRICD5,
BRIP1, BRIX1, BRK1, BRME1, BRMS1, BRMS1L, BROX, BRPF1, BRPF3, BRWD1, BRWD1-AS1, BRWD3, BSCL2, BSDC1, BSG, BST2, BTAF1, BTBD1, BTBD10, BTBD19, BTBD6, BTBD7, BTBD9, BTD, BTF3,
BTF3L4, BTG1, BTG2, BTG3, BTK, BTLA, BTN2A1, BTN3A2, BTRC, BUB1, BUB1B, BUB3, BUD13, BUD23, BUD31, BYSL, BZW1, BZW2, C10orf55, C10orf71, C10orf88, C10orf95, C11orf24, C11ORF48, C11orf58,
C11orf65, C11orf68, C11orf71, C12orf42, C12orf43, C12orf57, C12orf60, C12orf75, C14orf119, C15orf40, C15orf61, C15orf62, C16orf46, C16orf54, C16orf95, C17orf100, C17orf58, C17orf75, C18ORF21, C18orf32, C18orf54, C19orf12, C19orf25, C19orf44, C19orf47,
C19orf48P, C19orf53, C19orf73, C1D, C1GALT1, C1orf122, C1orf159, C1orf174, C1orf216, C1orf220, C1orf35, C1orf50, C1orf52, C1orf56, C1orf74, C1QBP, C1QTNF3-AMACR, C1R, C1RL, C1RL-AS1, C20orf144, C20orf203, C20orf204, C20orf96, C21orf58,
C21orf91, C22orf39, C22orf46P, C2CD2, C2CD3, C2CD4D, C2CD5, C2orf15, C2orf42, C2orf68, C2orf69, C2orf76, C2orf78, C3orf18, C3orf38, C3orf62, C4orf33, C4orf46, C5orf15, C5orf22, C5orf24, C5orf34, C5orf63, C6orf120, C6orf52,
C6orf62, C6orf89, C7orf25, C8G, C8orf33, C8orf44, C8orf44-SGK3, C8orf76, C8orf82, C9orf163, C9orf40, C9orf43, C9orf72, C9orf78, C9orf85, CA13, CA5BP1, CAAP1, CAB39, CAB39L, CABIN1, CABLES1, CABLES2, CABYR, CACFD1,
CACNA1E, CACNA2D3, CACTIN, CACUL1, CACYBP, CAD, CADM1, CAGE1, CAHM, CALCOCO1, CALCOCO2, CALCRL, CALHM6, CALM1, CALM2, CALM3, CALR, CALR3, CALU, CAMK1D, CAMK2D, CAMKMT, CAMLG, CAMSAP2, CAMTA1,
CAMTA2, CAND1, CANX, CAP1, CAPN10, CAPN15, CAPN7, CAPNS1, CAPRIN1, CAPRIN2, CAPS2, CAPZA1, CAPZA2, CAPZB, CARD11, CARD16, CARD19, CARD8, CARD8-AS1, CARF, CARINH, CARMIL1, CARMIL2, CARMIL3, CARNMT1,
CARS1, CARS2, CASC2, CASC3, CASD1, CASKIN2, CASP10, CASP2, CASP3, CASP6, CASP7, CASP8, CASP8AP2, CASP9, CASTOR1, CASTOR2, CASTOR3P, CAT, CATSPER2, CATSPER2P1, CATSPERD, CATSPERG, CAV2, CAVIN3, CBFA2T2,
CBFA2T3, CBFB, CBLB, CBLL1, CBLN3, CBR1, CBR4, CBX1, CBX3, CBX3P2, CBX4, CBX5, CBX6, CBX7, CBX8, CBY1, CBY2, CBY3, CC2D1A, CC2D1B, CCAR1, CCAR2, CCDC102A, CCDC102B, CCDC106,
CCDC107, CCDC110, CCDC116, CCDC117, CCDC12, CCDC121, CCDC122, CCDC124, CCDC126, CCDC127, CCDC13, CCDC134, CCDC137, CCDC138, CCDC14, CCDC142, CCDC144A, CCDC144BP, CCDC144CP, CCDC146, CCDC15, CCDC150, CCDC152, CCDC157, CCDC159,
CCDC163, CCDC167, CCDC171, CCDC174, CCDC175, CCDC18, CCDC186, CCDC191, CCDC24, CCDC25, CCDC28A, CCDC28B, CCDC34, CCDC38, CCDC42, CCDC43, CCDC47, CCDC50, CCDC51, CCDC57, CCDC59, CCDC6, CCDC61, CCDC66, CCDC69,
CCDC7, CCDC71, CCDC71L, CCDC74A, CCDC74B, CCDC77, CCDC78, CCDC80, CCDC82, CCDC83, CCDC85A, CCDC85B, CCDC86, CCDC87, CCDC88A, CCDC88B, CCDC88C, CCDC9, CCDC90B, CCDC93, CCDC97, CCL1, CCL15, CCL22, CCL25,
CCL3, CCL3L1, CCL3L3, CCL4, CCL4L1, CCL4L2, CCL5, CCM2, CCNA2, CCNB1IP1, CCNB2, CCNC, CCND1, CCND2, CCND3, CCNDBP1, CCNE1, CCNE2, CCNG1, CCNG2, CCNH, CCNI, CCNI2, CCNJ, CCNK,
CCNL1, CCNL2, CCNT1, CCNT2, CCNYL1, CCP110, CCPG1, CCR1, CCR10, CCR6, CCR7, CCS, CCSAP, CCSER1, CCSER2, CCT2, CCT3, CCT4, CCT5, CCT6A, CCT6A2P, CCT6A3P, CCT6B, CCT7, CCT8,
CCZ1, CCZ1B, CD164, CD1D, CD200R1, CD22, CD226, CD27, CD274, CD28, CD2AP, CD2BP2, CD300A, CD300LB, CD302, CD320, CD37, CD38, CD40, CD44, CD46, CD47, CD48, CD5, CD52,
CD53, CD55, CD58, CD59, CD5L, CD6, CD63, CD68, CD69, CD70, CD72, CD74, CD79A, CD79B, CD80, CD81, CD82, CD83, CD86, CD8A, CD99P1, CDADC1, CDAN1, CDC123, CDC14A,
CDC16, CDC20, CDC23, CDC25A, CDC25B, CDC25C, CDC26, CDC27, CDC34, CDC37, CDC37L1, CDC40, CDC42, CDC42EP3, CDC42EP4, CDC42SE1, CDC42SE2, CDC45, CDC50A, CDC5L, CDC6, CDC7, CDC73, CDCA2, CDCA3,
CDCA4, CDCA5, CDCA7, CDCA7L, CDCA8, CDH12, CDH17, CDH24, CDIN1, CDIP1, CDK1, CDK10, CDK11A, CDK11B, CDK12, CDK13, CDK14, CDK16, CDK17, CDK19, CDK2, CDK2AP2, CDK4, CDK5, CDK5R1,
CDK5RAP1, CDK5RAP2, CDK5RAP3, CDK6, CDK7, CDKAL1, CDKL3, CDKL4, CDKN1A, CDKN1B, CDKN1C, CDKN2AIP, CDKN2B, CDKN2C, CDKN2D, CDKN3, CDNF, CDPF1, CDR2, CDR2L, CDRT15P3, CDS2, CDT1, CDV3, CDYL2,
CEACAM3, CEACAM6, CEBPB, CEBPE, CEBPG, CEBPZ, CECR7, CELA2A, CELA2B, CELF1, CELF6, CELSR2, CELSR3, CEMP1, CENATAC, CENPA, CENPBD1P, CENPC, CENPE, CENPF, CENPH, CENPK, CENPL, CENPM, CENPN,
CENPO, CENPP, CENPQ, CENPS, CENPS-CORT, CENPT, CENPU, CENPW, CEP104, CEP120, CEP135, CEP152, CEP162, CEP164, CEP170, CEP19, CEP192, CEP20, CEP250, CEP290, CEP295, CEP350, CEP43, CEP44, CEP55,
CEP57, CEP57L1, CEP63, CEP68, CEP70, CEP76, CEP78, CEP83, CEP85, CEP85L, CEP89, CEP95, CEP97, CEPT1, CERS4, CERS5, CERS6, CERT1, CES2, CETN3, CFAP119, CFAP126, CFAP20, CFAP210, CFAP251,
CFAP263, CFAP298, CFAP36, CFAP410, CFAP418, CFAP52, CFAP53, CFAP57, CFAP58, CFAP61, CFAP68, CFAP69, CFAP97D1, CFDP1, CFL1, CFL1P1, CFLAR, CFLAR-AS1, CFP, CGAS, CGB1, CGB2, CGB3, CGB5, CGB8,
CGGBP1, CGRRF1, CHAC2, CHAF1A, CHAF1B, CHAMP1, CHCHD1, CHCHD10, CHCHD2, CHCHD3, CHCHD4, CHCHD5, CHCHD7, CHD1, CHD1L, CHD2, CHD3, CHD4, CHD6, CHD7, CHD8, CHD9, CHEK1, CHEK2, CHERP,
CHFR, CHIC1, CHIC2, CHKA, CHKB, CHKB-CPT1B, CHMP1A, CHMP1B, CHMP2A, CHMP2B, CHMP3, CHMP4A, CHMP4B, CHMP5, CHMP6, CHMP7, CHORDC1, CHP1, CHPF2, CHRAC1, CHRFAM7A, CHRNA5, CHST11, CHST2, CHSY1,
CHTF18, CHTF8, CHTOP, CHUK, CHURC1, CHURC1-FNTB, CIAO1, CIAO2A, CIAO2B, CIAO3, CIAPIN1, CIB1, CIB2, CIC, CIDECP1, CIITA, CILK1, CILP, CIMAP1A, CIMAP1B, CIMAP1D, CIMIP6, CINP, CIP2A, CIPC,
CIRBP, CIRBP-AS1, CIRSR, CISD1, CISD2, CISD3, CIT, CITED2, CKAP2, CKAP2L, CKAP4, CKAP5, CKMT1A, CKMT1B, CKS1B, CKS2, CLASP1, CLASP2, CLASRP, CLCC1, CLCN2, CLCN3, CLCN6, CLCN7, CLDN12,
CLDND1, CLDND2, CLEC16A, CLEC17A, CLEC2D, CLEC7A, CLECL1, CLHC1, CLIC4, CLINT1, CLIP1, CLIP2, CLIP4, CLK1, CLK2, CLK4, CLN3, CLN5, CLN6, CLNS1A, CLOCK, CLP1, CLPB, CLPP, CLPTM1,
CLPTM1L, CLPX, CLSPN, CLSTN2, CLSTN3, CLTA, CLTB, CLTC, CLUH, CLUHP3, CLYBL, CMAHP, CMAS, CMC1, CMC2, CMC4, CMKLR1, CMPK1, CMPK2, CMSS1, CMTM6, CMTR1, CMTR2, CNBP, CNDP1,
CNDP2, CNEP1R1, CNIH1, CNIH2, CNIH4, CNN2, CNNM2, CNNM4, CNOT1, CNOT10, CNOT11, CNOT12, CNOT2, CNOT3, CNOT4, CNOT6, CNOT6L, CNOT7, CNOT8, CNOT9, CNP, CNPPD1, CNPY2, CNPY3, CNPY4,
CNR1, CNR2, CNRIP1, CNST, CNTLN, CNTNAP1, CNTROB, COA1, COA4, COA5, COA6, COA8, COASY, COG1, COG2, COG3, COG4, COG5, COG7, COG8, COIL, COL16A1, COL19A1, COL1A1, COL25A1,
COL26A1, COL4A3, COL4A4, COL6A4P1, COL9A2, COLGALT2, COMMD1, COMMD10, COMMD2, COMMD3, COMMD3-BMI1, COMMD4, COMMD5, COMMD6, COMMD7, COMMD8, COMMD9, COMT, COMTD1, COP1, COPA, COPB1, COPB2, COPE, COPG1,
COPS2, COPS3, COPS4, COPS5, COPS6, COPS7A, COPS7B, COPS8, COPS9, COPZ1, COQ10A, COQ10B, COQ2, COQ3, COQ4, COQ5, COQ6, COQ7, COQ8A, COQ8B, COQ9, CORO1A, CORO1B, CORO1C, CORO7,
CORO7-PAM16, COTL1, COX10, COX11, COX14, COX15, COX16, COX17, COX18, COX19, COX20, COX4I1, COX5A, COX5B, COX6A1, COX6B1, COX6C, COX7A2, COX7A2L, COX7B, COX7C, COX8A, COXFA4, COXFA4L2, CPAP,
CPD, CPEB2, CPEB3, CPEB4, CPLANE1, CPLANE2, CPNE1, CPNE3, CPNE4, CPNE7, CPNE8, CPOX, CPPED1, CPS1, CPSF1, CPSF2, CPSF3, CPSF4, CPSF6, CPSF7, CPT1C, CPT2, CR1, CR2, CRACDL,
CRACR2A, CRADD, CRAT, CRBN, CRCP, CREB1, CREB3, CREB3L1, CREB3L2, CREB3L4, CREBL2, CREBRF, CREBZF, CREG1, CRELD1, CREM, CRIP1, CRIP3, CRIPT, CRK, CRKL, CRLF2, CRLF3, CRLS1, CROT,
CRTC1, CRTC2, CRTC3, CRY2, CRYBB2P1, CRYL1, CRYM, CRYZ, CRYZL1, CS, CSAD, CSDE1, CSE1L, CSF1, CSF3, CSGALNACT2, CSH1, CSH2, CSHL1, CSK, CSKMT, CSMD3, CSNK1A1, CSNK1D, CSNK1G1,
CSNK1G2, CSNK1G3, CSNK2A1, CSPP1, CSRNP1, CSRNP2, CSRP1, CSTB, CSTF1, CSTF2, CSTF2T, CSTF3, CSTPP1, CT45A1, CT45A2, CT45A3, CT45A5, CT45A6, CTAGE15, CTAGE4, CTAGE6, CTAGE9, CTBP1, CTBP1-DT, CTBS,
CTC1, CTCF, CTDNEP1, CTDP1, CTDSP1, CTDSPL2, CTF1, CTH, CTNNA1, CTNNB1, CTNNBIP1, CTNNBL1, CTNS, CTPS1, CTR9, CTRB1, CTSA, CTSB, CTSC, CTSD, CTSH, CTSO, CTSZ, CTTN, CTU1,
CTU2, CUEDC1, CUEDC2, CUL1, CUL2, CUL3, CUL4A, CUL5, CUL7, CUL9, CUTA, CUTC, CUX1, CWC15, CWC22, CWC25, CWC27, CWF19L1, CWF19L2, CXCR3, CXCR4, CXCR5, CXorf58, CXXC1, CXXC4,
CYB561, CYB561A3, CYB561D1, CYB561D2, CYB5A, CYB5B, CYB5D1, CYB5D2, CYB5R2, CYB5R3, CYB5R4, CYB5R5, CYBA, CYBC1, CYBRD1, CYC1, CYCS, CYCSP52, CYFIP2, CYLD, CYP1B1, CYP20A1, CYP46A1, CYP4F11, CYP4F24P,
CYP4F29P, CYP4V2, CYP51A1, CYP7B1, CYREN, CYRIB, CYS1, CYSRT1, CYSTM1, CYTH1, CYTH2, CYTH3, CYTIP, CYTOR, CZIB, D2HGDH, DAAM1, DACT3, DAD1, DAG1, DAGLA, DAGLB, DALRD3, DANCR, DAP,
DAP3, DAPK3, DAPP1, DARS1, DARS2, DAZAP1, DAZAP2, DBF4, DBF4B, DBI, DBIL5P, DBNL, DBP, DBR1, DBT, DCAF1, DCAF10, DCAF11, DCAF12, DCAF13, DCAF15, DCAF16, DCAF17, DCAF4, DCAF5,
DCAF6, DCAF7, DCAF8, DCAKD, DCBLD2, DCDC1, DCK, DCLRE1A, DCLRE1B, DCLRE1C, DCP1A, DCP1B, DCP2, DCPH1, DCPS, DCTD, DCTN1, DCTN2, DCTN3, DCTN4, DCTN5, DCTN6, DCTPP1, DCUN1D2, DCUN1D3,
DCUN1D4, DCUN1D5, DCXR, DDA1, DDAH2, DDB1, DDB2, DDHD1, DDHD2, DDI2, DDIAS, DDIT3, DDIT4, DDOST, DDR2, DDRGK1, DDTL, DDX1, DDX10, DDX11, DDX11L1, DDX11L10, DDX11L2, DDX11L9, DDX12P,
DDX17, DDX18, DDX19A, DDX19B, DDX20, DDX21, DDX23, DDX24, DDX25, DDX27, DDX28, DDX31, DDX39A, DDX39B, DDX3X, DDX3Y, DDX41, DDX42, DDX46, DDX47, DDX49, DDX5, DDX50, DDX51, DDX52,
DDX54, DDX55, DDX56, DDX59, DDX6, DDX60, DDX60L, DEAF1, DECR2, DEDD, DEDD2, DEF6, DEF8, DEGS1, DEK, DELE1, DEMA1, DENND10, DENND10P1, DENND11, DENND1A, DENND1B, DENND1C, DENND2D, DENND4A,
DENND4B, DENND5B, DENND6A, DENND6B, DENR, DEPDC1, DEPDC1B, DEPDC4, DEPDC5, DEPP1, DERA, DERL1, DERL2, DERL3, DESI1, DESI2, DET1, DEXI, DFFA, DFFB, DGAT1, DGCR6, DGKA, DGKD, DGKE,
DGKH, DGLUCY, DGUOK, DHCR24, DHDDS, DHFR, DHFR2, DHODH, DHPS, DHRS1, DHRS11, DHRS12, DHRS13, DHRS4, DHRS4-AS1, DHRS4L1, DHRS4L2, DHRS7, DHRS7B, DHRSX, DHTKD1, DHX15, DHX29, DHX30, DHX33,
DHX34, DHX35, DHX36, DHX37, DHX38, DHX40, DHX57, DHX58, DHX8, DHX9, DIABLO, DIAPH1, DIAPH3, DICER1, DICER1-AS1, DIDO1, DIMT1, DIP2A, DIP2B, DIPK1A, DIPK2A, DIS3, DIS3L, DIS3L2, DISP1,
DIXDC1, DKC1, DLAT, DLD, DLEU1, DLEU2, DLG1, DLG2, DLG4, DLGAP1, DLGAP5, DLL1, DLL3, DLL4, DLST, DLX1, DLX2, DMAC1, DMAC2, DMAC2L, DMAP1, DMTF1, DMWD, DMXL1, DMXL2,
DNA2, DNAAF10, DNAAF19, DNAAF2, DNAAF5, DNAAF8, DNAH10, DNAH7, DNAH8, DNAI1, DNAI4, DNAI7, DNAJA1, DNAJA2, DNAJA3, DNAJB1, DNAJB11, DNAJB12, DNAJB13, DNAJB14, DNAJB2, DNAJB4, DNAJB5, DNAJB6, DNAJB9,
DNAJC1, DNAJC10, DNAJC11, DNAJC13, DNAJC14, DNAJC15, DNAJC16, DNAJC17, DNAJC18, DNAJC19, DNAJC2, DNAJC21, DNAJC24, DNAJC25, DNAJC25-GNG10, DNAJC27, DNAJC27-AS1, DNAJC28, DNAJC3, DNAJC30, DNAJC4, DNAJC7, DNAJC8, DNAJC9, DNAJC9-AS1,
DNAL1, DNASE1L1, DNASE1L3, DNASE2, DND1, DNLZ, DNM1L, DNM1P41, DNM1P46, DNM2, DNMBP, DNMT1, DNMT3A, DNPEP, DNPH1, DNTTIP1, DNTTIP2, DOC2GP, DOCK10, DOCK2, DOCK4, DOCK7, DOCK8, DOCK8-AS1, DOHH,
DOK2, DOK3, DOLK, DOLPP1, DONSON, DOP1A, DORIP1, DOT1L, DPAGT1, DPCD, DPEP2, DPF2, DPH1, DPH3, DPH3P1, DPH5, DPH6, DPH7, DPM1, DPM2, DPM3, DPP3, DPP4, DPP8, DPP9,
DPY19L2P2, DPY19L3, DPY19L4, DPY30, DPYD, DQX1, DR1, DRAM1, DRAM2, DRAP1, DRC10, DRC2, DRC3, DRC8, DRC9, DRG1, DRG2, DROSHA, DSCC1, DSCR9, DSE, DSG2, DSN1, DSTYK, DTD1,
DTD2, DTL, DTNB, DTNBP1, DTWD1, DTWD2, DTX2, DTX3L, DTX4, DTYMK, DUOX2, DUOXA2, DUS1L, DUS2, DUS3L, DUS4L, DUSP1, DUSP10, DUSP11, DUSP12, DUSP14, DUSP16, DUSP18, DUSP19, DUSP2,
DUSP22, DUSP23, DUSP28, DUSP3, DUSP4, DUSP5, DUSP5P1, DUSP6, DUSP7, DUT, DUX4, DUX4L2, DUX4L3, DUX4L4, DUX4L5, DUX4L6, DUX4L7, DUX4L8, DVL1, DVL2, DXO, DYM, DYNC1H1, DYNC1I2, DYNC1LI1,
DYNC2H1, DYNC2I1, DYNC2I2, DYNC2LI1, DYNLL1, DYNLRB1, DYNLRB2, DYNLT1, DYNLT2, DYNLT2B, DYNLT4, DYRK1A, DYRK1B, DYRK2, DYRK3, DZANK1, DZIP3, E2F1, E2F2, E2F3, E2F4, E2F5, E2F6, E2F7, E2F8,
E4F1, EAF1, EAF2, EAPP, EARS2, EBAG9, EBF1, EBI3, EBNA1BP2, EBP, EBPL, ECD, ECE1, ECE2, ECH1, ECHDC1, ECHDC2, ECHS1, ECI1, ECI2, ECPAS, ECSIT, EDC3, EDC4, EDEM1,
EDEM2, EDEM3, EDF1, EDN1, EDN2, EDRF1, EEA1, EED, EEF1A1, EEF1AKMT1, EEF1AKMT2, EEF1AKMT3, EEF1B2, EEF1D, EEF1E1, EEF1E1-BLOC1S5, EEF1G, EEF2, EEF2K, EEF2KMT, EEFSEC, EEIG1, EEIG2, EFCAB11, EFCAB12,
EFCAB13, EFCAB14, EFCAB6, EFCAB7, EFEMP2, EFHC1, EFHD1, EFHD2, EFL1, EFNA1, EFNA4, EFR3A, EFTUD2, EGFEM1P, EGLN2, EGLN3, EGOT, EGR1, EGR2, EGR3, EHBP1L1, EHD1, EHD4, EHMT1, EI24,
EID1, EID2, EID2B, EIF1, EIF1AD, EIF1AX, EIF1AY, EIF1B, EIF2A, EIF2AK1, EIF2AK2, EIF2AK3, EIF2AK4, EIF2B1, EIF2B2, EIF2B3, EIF2B4, EIF2B5, EIF2D, EIF2S1, EIF2S2, EIF2S3, EIF3A, EIF3B, EIF3C,
EIF3CL, EIF3D, EIF3E, EIF3F, EIF3G, EIF3H, EIF3I, EIF3J, EIF3K, EIF3L, EIF3M, EIF4A1, EIF4A2, EIF4A3, EIF4B, EIF4E, EIF4E2, EIF4EBP2, EIF4EBP3, EIF4ENIF1, EIF4G1, EIF4G2, EIF4G3, EIF4H, EIF5,
EIF5A, EIF5B, EIF6, EIPR1, ELAC1, ELAC2, ELANE, ELAVL1, ELAVL2, ELAVL3, ELF1, ELF3, ELF4, ELK1, ELK3, ELK4, ELL, ELL2, ELL3, ELMO1, ELMO2, ELMOD2, ELMOD3, ELOA, ELOA3P,
ELOB, ELOC, ELOF1, ELOVL1, ELOVL5, ELOVL6, ELP1, ELP2, ELP3, ELP4, ELP5, ELP6, EMB, EMC1, EMC10, EMC2, EMC3, EMC4, EMC6, EMC7, EMC8, EMC9, EMD, EME1, EME2,
EMG1, EML2, EMP3, EMSY, EMX1, ENC1, ENDOD1, ENDOG, ENDOU, ENDOV, ENGASE, ENKUR, ENO1, ENO1-AS1, ENO3, ENO4, ENOPH1, ENOSF1, ENPP2, ENPP4, ENSA, ENTPD3-AS1, ENTPD4, ENTPD5, ENTPD6,
ENTR1, ENY2, EOGT, EOLA1, EOLA2, EOMES, EP300, EP400, EP400P1, EPB41, EPB41L2, EPB41L4A, EPB41L4A-AS1, EPB41L4B, EPC1, EPC2, EPCIP, EPCIP-AS1, EPG5, EPHA4, EPHB1, EPHB2, EPM2A, EPM2AIP1, EPN1,
EPN2, EPRS1, EPS15, EPS8, EPSTI1, ERAL1, ERAP1, ERBB2, ERBIN, ERCC1, ERCC2, ERCC3, ERCC4, ERCC5, ERCC6, ERCC6L2, ERCC6L2-AS1, ERCC8, ERF, ERGIC1, ERGIC2, ERH, ERI1, ERI2, ERICH1,
ERICH6, ERLEC1, ERLIN1, ERLIN2, ERMARD, ERMP1, ERN1, ERO1B, ERP27, ERP29, ERP44, ERRFI1, ERV3-1, ERVK13-1, ESAM, ESCO1, ESCO2, ESD, ESF1, ESPL1, ESR1, ESR2, ESRP2, ESRRA, ESS2,
ESYT1, ESYT2, ETAA1, ETF1, ETFA, ETFB, ETFDH, ETFRF1, ETHE1, ETNK1, ETV2, ETV3, ETV4, ETV5, ETV6, ETV7, EVA1B, EVC, EVI5L, EVL, EWSR1, EXD1, EXD2, EXD3, EXO1,
EXO5, EXOC1, EXOC2, EXOC3, EXOC3-AS1, EXOC3L1, EXOC4, EXOC5, EXOC7, EXOC8, EXOG, EXOSC1, EXOSC10, EXOSC2, EXOSC3, EXOSC4, EXOSC5, EXOSC6, EXOSC7, EXOSC8, EXOSC9, EXPH5, EXT1, EXT2, EXTL1,
EXTL2, EYA3, EZH2, EZR, F11R, F2R, F2RL3, F8A1, F8A2, F8A3, FA2H, FAABTP, FAAP100, FAAP24, FABP5, FABP5P3, FADD, FADS1, FADS2, FAF1, FAF2, FAH, FAHD1, FAHD2A, FAHD2B
